Disease: autosomal recessive intellectual developmental disorder 60
Species: Danio rerio
Database: Alliance of Genome Resources disease annotations
Description: An autosomal recessive intellectual developmental disorder that has material basis in homozygous mutation in the TAF13 gene on chromosome 1p13.
Identifier: DOID:0081222
Synonyms: INTELLECTUAL DISABILITY, AUTOSOMAL RECESSIVE 60; Mental Retardation, Autosomal Recessive 60; MRT60; TAF13-RELATED CONDITION
Parent terms: is a autosomal recessive intellectual developmental disorder
Evidence codes: IEA electronic annotation

Associated genes (1):
- taf13 (TATA-box binding protein associated factor 13): implicated via orthology, IEA based on TAF13 (Hsa)
